CA-SKI
Homo sapiens, Harmonizome dataset COSMIC Cell Line Gene CNV Profiles

A immortal human uterine cervix-derived cell line cell that has the characteristics: Human cell line derived from uterine cervical epidermoid carcinoma. TKG0366(Deposited from Tohoku Univ.). (Cell Line Ontology, CLO_0050930)

Set type: cell line
Association: gene-cell line associations by copy number variation of gene across cell lines
Measurement: copy number variation by microarray

High copy number (32):
- LOC441155
- PTP4A1 (protein tyrosine phosphatase 4A1)
- PHF3 (PHD finger protein 3)
- MIR4693 (microRNA 4693)
- DDI1 (DDI proteasomal shuttling factor 1)
- PDGFD (platelet derived growth factor D)
- EYS (EGF-like photoreceptor maintenance factor)
- ARHGAP42 (Rho GTPase activating protein 42)
- CNTN5 (contactin 5)
- MIR3920 (microRNA 3920)
- TRPC6 (transient receptor potential cation channel subfamily C member 6)
- PGR (progesterone receptor)
- LOC101054525
- MMP1 (matrix metallopeptidase 1)
- DCUN1D5 (defective in cullin neddylation 1 domain containing 5)
- DYNC2H1 (dynein cytoplasmic 2 heavy chain 1)
- WTAPP1 (WTAP pseudogene 1)
- MMP8 (matrix metallopeptidase 8)
- MMP27 (matrix metallopeptidase 27)
- MMP3 (matrix metallopeptidase 3)
- MMP13 (matrix metallopeptidase 13)
- MMP12 (matrix metallopeptidase 12)
- MMP10 (matrix metallopeptidase 10)
- ANGPTL5 (angiopoietin like 5)
- CEP126 (centrosomal protein 126)
- BIRC3 (baculoviral IAP repeat containing 3)
- BIRC2 (baculoviral IAP repeat containing 2)
- YAP1 (Yes1 associated transcriptional regulator)
- TMEM123 (transmembrane protein 123)
- MMP20 (matrix metallopeptidase 20)
- CFAP300 (cilia and flagella associated protein 300)
- MMP7 (matrix metallopeptidase 7)

Low copy number (2):
- SGCZ (sarcoglycan zeta)
- BTNL3 (butyrophilin like 3)
